Organism: Homo sapiens
Source: Harmonizome dataset GO Biological Process Annotations 2025
Set type: biological process
Association: gene-biological process associations from curated gene annotations
Measurement: association by literature curation

Genes (7):
HORMAD1, FBXO43, DMRT1, NANOS2, RRAD, FBXO5, TRIP13

Gene list: negative regulation of meiotic nuclear division
Link: http://amigo.geneontology.org/amigo/term/GO:0045835
